# positive regulation of protein localization to nucleus

Organism: Mus musculus
Source: miEAA, miRPathDB GO Biological process mature

microRNAs (3):
- mmu-miR-206-3p
- mmu-miR-222-3p
- mmu-miR-1a-3p
